protein import into peroxisome membrane
Gallus gallus, Gene Ontology annotations

The targeting of proteins into the peroxisomal membrane. The process is not well understood, but both signals and mechanism differ from those involved in peroxisomal matrix protein import.

Identifier: GO:0045046
Synonyms: peroxisome membrane protein import; protein transport into peroxisome membrane
Parent terms: is a intracellular protein transport; is a peroxisomal membrane transport; is a protein localization to membrane; is a protein localization to peroxisome; is a establishment of protein localization to peroxisome; is a establishment of protein localization to membrane
Aspect: biological process
Evidence codes: IBA biological aspect of ancestor; IEA electronic annotation

Genes annotated directly (4):
- LOC107049500 (peroxisomal biogenesis factor 19-like): involved in, IBA; IEA
- PEX16 (peroxisomal biogenesis factor 16): involved in, IEA
- PEX26 (peroxisomal biogenesis factor 26): involved in, IEA
- RAB8B (RAB8B, member RAS oncogene family): involved in, IEA
